BIOCARTA_TH1TH2_PATHWAY
Homo sapiens, MSigDB C2, Enrichment Map gene sets

Genes (18):
CD40 CD40LG HLA-DRB1 HLA-DRB3 HLA-DRB4 HLA-DRB5 IFNG IFNGR1 IFNGR2 IL12A IL12B IL12RB1 IL18 IL18R1 IL2 IL2RA IL4 NR1I2
